Organism: Homo sapiens
Source: DSigDB
Evidence: PubChem bioassay activity

Targets (2):
- CYP19A1 (cytochrome P450 family 19 subfamily A member 1): Potency 27.306 uM
- LARGE1 (LARGE xylosyl- and glucuronyltransferase 1)

Compound: aminoglutethimide
